1-alkylglycerophosphocholine O-acyltransferase activity
Mus musculus, Gene Ontology annotations

Catalysis of the reaction: 1-alkyl-sn-glycero-3-phosphocholine + acyl-CoA = 1-alkyl-2-acyl-sn-glycero-3-phosphocholine + CoA.

Identifier: GO:0047191
Parent terms: is a acyltransferase activity, transferring groups other than amino-acyl groups
Aspect: molecular function
Evidence codes: IDA direct assay; IEA electronic annotation

Genes annotated directly (3):
- Lpcat1 (lysophosphatidylcholine acyltransferase 1): enables, IDA PMID:16704971; IEA
- Lpcat2 (lysophosphatidylcholine acyltransferase 2): enables, IEA
- Lpcat4 (lysophosphatidylcholine acyltransferase 4): enables, IEA
